GO term: serine-type endopeptidase activity
Species: Candida albicans SC5314
Database: Gene Ontology annotations
Description: Catalysis of the hydrolysis of internal, alpha-peptide bonds in a polypeptide chain by a catalytic mechanism that involves a catalytic triad consisting of a serine nucleophile that is activated by a proton relay involving an acidic residue (e.g. aspartate or glutamate) and a basic residue (usually histidine).
Identifier: GO:0004252
Parent terms: is a endopeptidase activity; is a serine-type peptidase activity
Aspect: molecular function
Evidence codes: IBA biological aspect of ancestor; IDA direct assay; IEA electronic annotation; IGI genetic interaction; ISS sequence or structural similarity

Genes annotated directly (5):
- KEX2 (kexin): enables, IGI with SGD:S000005182 PMID:9360967; IDA PMID:18625069; IBA
- PRB1 (Prb1p): enables, IEA; ISS PMID:12455710; IBA
- CAALFM_C302030WA (rhomboid protease): enables, IBA
- NMA111 (Nma111p): enables, IBA
- CAALFM_C703860WA (proteinase B): enables, IBA

Genes annotated directly: enables, IEA (7):
CAALFM_C305360CA, CAALFM_CR00990WA, DAP2, IMP1, IMP2, PIM1, RBD1

Genes annotated directly: enables, IEA; IBA (4):
CAALFM_C601470WA, CAALFM_CR00650WA, CAALFM_C701950WA, CAALFM_CR00660WA
